Organism: Homo sapiens
Source: Harmonizome dataset GWASdb SNP-Disease Associations
Set type: disease
Association: gene-disease associations by manual GWAS curation
Measurement: genetic association by data aggregation from genome-wide association and other genetic association studies

Genes (250):
HECTD4, ALDH2, CCDC63, SGCD, GGT1, TF, BRAP, HFE, HNF1A, SRPRB, MYL2, RAB6B, MYLK, OAS3, CUX2, ZNF827, C12orf43, EXOC3L4, UST, FLT1, CDH13, OASL, ADD1, CCDC14, JPH1,
AUTS2, LPP, PARP2, RBFOX1, CCDC91, NFAT5, FHIT, MAGI2, KANK1, PGM1, TOPBP1, PTPRK, MCC, ADH1B, RORA, WDFY4, KCNB2, SRD5A1, AGBL1, SACM1L, ANKFN1, LMO1, KLHL1, FBXL17, NSUN2,
IYD, RGL1, HNF4A, PTP4A2, COL6A4P2, TRPM8, DMD, CUX1, PAX7, LOC283299, BPIFB6, PTPRN2, CORO2A, NEDD4L, CCSER1, ZDHHC14, IL11, SLC27A1, NAA35, RPH3A, LINC00578, SGCZ, PLCL1, CA8, TLR1,
SUCLG2, TRPM1, LOC100505718, SGMS1, SLC67A2, UCHL5, CNTNAP4, CDH8, CNTLN, FARP1, SCN1A, ANKRD31, THADA, ESRRG, TMEM106B, PLBD1, ADRA1A, TRAPPC9, PTPRE, NXPH1, BDKRB2, WWOX, CHST11, ABL1, RAPGEF1,
CSMD2, ABHD17C, NELL1, KCTD8, IGSF11, SLC26A4, EXOC5, DOCK2, ASTN2, IFT38, UTP11, CYP4F3, SYCE1, RYR2, GPR12, ZNF503-AS1, SH3GL3, C14orf132, CACNA1S, MYO16, PHACTR3, SUPT3H, MIR100HG, NPAS3, MOB3B,
PLXNA4, TSHB, RNF34, RPAP2, TMEM156, VAT1, GLMN, OR10A6, CNTN4, OSBPL6, ZNF224, TSHZ2, LARGE1, DDC, HOMER1, SNX16, C1orf146, EVI5, ZNF623, ZC3H7A, ANO3, DLG2, FASTKD1, APBA2, CYP4F8,
DTX1, GTF2IRD1, SLC8A1, RIMBP2, CEMIP, PEX5L, CBLL1, LOC100422737, ADAMTS17, PARD3B, CSMD1, GRB10, GDA, LHFPL6, MGAM, TNIP1, GALNT2, CASC15, MTMR6, CARD8, KIAA0040, SCLY, UBE2F-SCLY, CACHD1, ZNF284,
ZNF225, DIPK1A, COX7B2, TSPAN2, SIK3, IGF1, OXR1, SMAD7, RPL5, GABRG3, MASTL, ZNF609, ST3GAL3, LOC100379224, CDHR3, SYK, SYCP1, NTRK2, ESPNL, TRRAP, NFIB, CNOT6L, SCAMP1, EPHX2, DOCK6,
PLEKHG3, UBE2F, GABBR2, RAP1B, PHACTR2, SMURF1, TNFAIP1, NALF1, LHFPL2, EMC2, OSBPL3, SLC22A12, VAT1L, PREX2, PLA2G4D, ATXN2, ADAMTSL1, A2ML1, MYO1H, COL22A1, OAS2, ZNF221, CDH4, CACNB2, CGNL1,
UBE2D3, ZDHHC6, DPEP1, ANXA2, LAMA3, FAM107B, LHX6, MLXIPL, MSH6, MED15, HNF1B, ZNF214, LINC00189, IFT54, SLC25A19, TRAF4, LARS2, TRPV4, SEPTIN9, CHST9, ZHX2, SDHAF3, ADAMTS2, NOD2, FCHO1

Gene list: substance abuse
A substance-related disorder that involves a maladaptive pattern of substance use leading to significant impairment in functioning. (Human Disease Ontology, DOID_302)
Link: http://jjwanglab.org/gwasdb/gwasdb2/gwasdb2/go_trait/DOID:302
